Organism: Rattus norvegicus
Source: Alliance of Genome Resources disease annotations
Evidence codes: IDA direct assay; IEA electronic annotation; IEP expression pattern; IMP mutant phenotype

Associated genes (36):
- Ace (angiotensin I converting enzyme): implicated, IMP PMID:24709159
- Adrb2 (adrenoceptor beta 2): implicated, IMP PMID:16908771
- Casp3 (caspase 3): marker via orthology, IEA based on CASP3 (Hsa)
- Ccl12 (C-C motif chemokine ligand 12): marker via orthology, IEA based on CCL2 (Hsa)
- Ccl2 (C-C motif chemokine ligand 2): marker via orthology, IEA based on CCL2 (Hsa)
- Cd40lg (CD40 ligand): implicated, IMP PMID:11945021
- Cd55 (CD55 molecule (Cromer blood group)): implicated via orthology, IEA based on CD55 (Hsa)
- Ctla4 (cytotoxic T-lymphocyte-associated protein 4): implicated, IMP PMID:16198253
- Cx3cl1 (C-X3-C motif chemokine ligand 1): marker, IEP PMID:16018993
- Cxcl10 (C-X-C motif chemokine ligand 10): implicated, IMP PMID:15322218
- Cxcr3 (C-X-C motif chemokine receptor 3): implicated, IDA PMID:15322218
- Cyp11b2 (cytochrome P450, family 11, subfamily b, polypeptide 2): marker, IEP PMID:18154949
- Gja1 (gap junction protein, alpha 1): marker via orthology, IEA based on GJA1 (Hsa)
- Hamp (hepcidin antimicrobial peptide): marker via orthology, IEA based on HAMP (Hsa)
- Icam1 (intercellular adhesion molecule 1): marker via orthology, IEA based on ICAM1 (Hsa)
- Icos (inducible T-cell co-stimulator): implicated, IDA PMID:12829180
- Il10 (interleukin 10): implicated, IDA PMID:17042978
- Il17a (interleukin 17A): implicated, IDA PMID:18441464
- Il22 (interleukin 22): implicated, IMP PMID:16951323
- Itgb2 (integrin subunit beta 2): marker via orthology, IEA based on ITGB2 (Hsa)
- Lcn2 (lipocalin 2): marker, IEP PMID:20057160
- Mif (macrophage migration inhibitory factor): implicated, IDA PMID:15276025
- Mir146b (microRNA 146b): implicated via orthology, IEA based on MIR146B (Hsa)
- Ppa1 (inorganic pyrophosphatase 1): implicated via orthology, IEA based on PPA2 (Sce)
- Ptger4 (prostaglandin E receptor 4): implicated, IMP PMID:21383594
- RT1-B (RT1 class II, locus B): implicated via orthology, IEA based on HLA-DQB1 (Hsa)
- RT1-Bb (RT1 class II, locus Bb): implicated via orthology, IEA based on HLA-DQB1 (Hsa)
- S100a8 (S100 calcium binding protein A8): implicated via orthology, IEA based on S100A8 (Hsa)
- S100a9 (S100 calcium binding protein A9): implicated via orthology, IEA based on S100A9 (Hsa)
- Spp1 (secreted phosphoprotein 1): implicated, IDA PMID:16679731
- Stat6 (signal transducer and activator of transcription 6): marker, IEP PMID:22134058
- Tnfrsf11a (TNF receptor superfamily member 11A): marker, IEP PMID:18417124
- Tnfrsf11b (TNF receptor superfamily member 11B): marker, IEP PMID:18417124
- Tnfsf11 (TNF superfamily member 11): marker, IEP PMID:18417124
- Txn1 (thioredoxin 1): marker via orthology, IEA based on TXN (Hsa)
- Vcam1 (vascular cell adhesion molecule 1): marker via orthology, IEA based on VCAM1 (Hsa)

Further genes annotated to more specific terms (23):
- Adam17 (ADAM metallopeptidase domain 17)
- Ager (advanced glycosylation end product-specific receptor)
- Cav1 (caveolin 1)
- Cav2 (caveolin 2)
- Cd28 (Cd28 molecule)
- Cd40 (CD40 molecule)
- Egfr (epidermal growth factor receptor)
- Fgl2 (fibrinogen-like 2)
- Foxp3 (forkhead box P3)
- Grk2 (G protein-coupled receptor kinase 2)
- Gsn (gelsolin)
- Hmgb1 (high mobility group box 1)
- Hspa5 (heat shock protein family A (Hsp70) member 5)
- Il13 (interleukin 13)
- Il6 (interleukin 6)
- Kcna5 (potassium voltage-gated channel subfamily A member 5)
- Myh6 (myosin heavy chain 6)
- Pparg (peroxisome proliferator-activated receptor gamma)
- Reg3b (regenerating family member 3 beta)
- Rorc (RAR-related orphan receptor C)
- Rps6 (ribosomal protein S6)
- Sele (selectin E)
- Sirt1 (sirtuin 1)

Disease: myocarditis
An extrinsic cardiomyopathy that is characterized as an inflammation of the heart muscle.
Identifier: DOID:820
Synonyms: Carditis; Myocardial Inflammation; Myocarditides
Parent terms: is a cardiomyopathy; is a extrinsic cardiomyopathy
Child terms with annotated genes: neonatal nephrocutaneous inflammatory syndrome (1); neonatal inflammatory skin and bowel disease 1 (1); autoimmune myocarditis (24); acute myocarditis (1); rheumatic myocarditis (4)
